endoplasmic reticulum-plasma membrane adaptor activity
Rattus norvegicus, Gene Ontology annotations

The binding activity of a molecule that brings together a plasma membrane with an endoplasmic reticulum membrane, via membrane lipid binding, to establish membrane contact sites and mediate exchange and communication.

Identifier: GO:0160214
Parent terms: is a membrane-membrane adaptor activity
Aspect: molecular function
Evidence codes: IEA electronic annotation; ISO sequence orthology

Genes annotated directly (1):
- Gramd2a (GRAM domain containing 2A): enables, IEA; ISO
